microRNA set: mir-3074
Organism: Rattus norvegicus
Source: miEAA, miRBase Family precursor

microRNAs (1):
rno-mir-3074
